Organism: Homo sapiens
Source: Orphanet rare diseases and associated genes

Associated genes (2):
- CNGA2 (cyclic nucleotide gated channel subunit alpha 2): disease-causing germline mutation(s), PMID:25156905
- TENM1 (teneurin transmembrane protein 1): disease-causing germline mutation(s), PMID:27040985

Disease: Isolated congenital anosmia
A rare otorhinolaryngologic disease characterized by total or partial anosmia at birth. The anosmia is caused by a defect in the development of the olfactory bulbs or by replacement of the olfactory epithelium by respiratory epithelium. Isolated congenital anosmia is found in some parents of individuals with Kallman syndrome.
Identifier: ORPHA:88620
Parent terms: is a Genetic otorhinolaryngologic disease; is a Rare otorhinolaryngologic disease
